Organism: Mus musculus
Source: Gene Ontology annotations
Aspect: molecular function
Evidence codes: IBA biological aspect of ancestor; IDA direct assay; IEA electronic annotation; IMP mutant phenotype; ISO sequence orthology; ISS sequence or structural similarity

Genes annotated directly (68):
- Atf2 (activating transcription factor 2): enables, IDA (part of cellular response to virus; occurs in macrophage; has input Il23a) PMID:18802055; IEA; ISO PMID:17267404
- Atf4 (activating transcription factor 4): enables, IDA (part of cellular response to leucine starvation) PMID:17267404; IEA; ISO (part of cellular response to leucine starvation) PMID:17267404
- Bmi1 (Bmi1 proto-oncogene, polycomb ring finger): enables, IDA PMID:22770845; ISS; IBA; IEA; 1 more
- Chd7 (chromodomain helicase DNA binding protein 7): enables, IDA (occurs in heart; has input Sema3c) PMID:26102480
- Ctcf (CCCTC-binding factor): enables, IDA PMID:23791181
- Ddx5 (DEAD box helicase 5): enables, IDA PMID:24910439
- Dhx9 (DExH-box helicase 9): enables, ISS; ISO
- E2f4 (E2F transcription factor 4): enables, IEA; ISO PMID:25100735
- Eed (embryonic ectoderm development): contributes to, IDA (part of negative regulation of transcription by RNA polymerase II) PMID:26658965
- Egr1 (early growth response 1): enables, ISS; ISO; IEA
- Ehmt2 (euchromatic histone lysine N-methyltransferase 2): enables, IDA PMID:22770845; ISO (has input Wipi1); ISO (has input Map1lc3b); ISO (has input Trp53inp2); 1 more
- Ercc1 (excision repair cross-complementing rodent repair deficiency, complementation group 1): enables, IDA (occurs in liver) PMID:22323595
- Ercc3 (excision repair cross-complementing rodent repair deficiency, complementation group 3): enables, IDA PMID:22323595
- Ercc4 (excision repair cross-complementing rodent repair deficiency, complementation group 4): enables, IDA PMID:22323595
- Ezh2 (enhancer of zeste 2 polycomb repressive complex 2 subunit): contributes to, IDA (part of negative regulation of transcription by RNA polymerase II) PMID:26658965 | enables, ISS; IEA; ISO
- Fosl1 (fos-like antigen 1): enables, IDA PMID:30990796
- Foxc1 (forkhead box C1): enables, IDA PMID:25808752
- Foxc2 (forkhead box C2): enables, IDA PMID:18187037
- Foxo1 (forkhead box O1): enables, IDA PMID:22514318
- Gadd45a (growth arrest and DNA-damage-inducible 45 alpha): enables, IDA (occurs in liver) PMID:22323595
- Gli2 (GLI-Kruppel family member GLI2): enables, IDA PMID:25808752; ISS; ISO
- Gtf2b (general transcription factor IIB): enables, IDA (occurs in liver) PMID:22323595; ISS; IEA; ISO
- Hdac1 (histone deacetylase 1): enables, IDA PMID:22770845
- Hm629797 (cDNA sequence HM629797): enables, IDA (has input Sox8) PMID:35412350
- Hnf1b (HNF1 homeobox B): enables, IDA (occurs in kidney epithelial cell) PMID:26292219; IMP (occurs in kidney epithelial cell) PMID:26292219
- Hnrnpu (heterogeneous nuclear ribonucleoprotein U): enables, IDA PMID:21235343; IBA; ISO; IEA
- Ikzf3 (IKAROS family zinc finger 3): enables, IEA; ISO
- Irf3 (interferon regulatory factor 3): enables, IDA (part of cellular response to virus; occurs in macrophage; has input Il23a) PMID:18802055
- Isl1 (ISL1 transcription factor, LIM/homeodomain): enables, IDA PMID:24643061; IDA (has input Arhgap36) PMID:31305241
- Kat8 (K(lysine) acetyltransferase 8): enables, IDA PMID:23523075
- Kdm1a (lysine (K)-specific demethylase 1A): enables, IDA PMID:19497860
- L3mbtl2 (L3MBTL2 polycomb repressive complex 1 subunit): enables, IDA PMID:22770845
- Lhx3 (LIM homeobox protein 3): enables, IDA (has input Arhgap36) PMID:31305241
- Macroh2a1 (macroH2A.1 histone): enables, IDA PMID:18936163
- Mecp2 (methyl CpG binding protein 2): enables, IDA (has input Uqcrc1) PMID:16782889; ISO; IEA
- Med1 (mediator complex subunit 1): enables, IDA (occurs in liver) PMID:22323595; IDA (part of transcription by RNA polymerase II) PMID:29519872
- Mybl1 (Myb proto-oncogene like 1): enables, IDA (occurs in testis) PMID:26624618
- Myod1 (myogenic differentiation 1): enables, IDA PMID:25217815
- Ndn (necdin, MAGE family member): enables, IDA PMID:22514318
- Nfe2l1 (nuclear factor, erythroid derived 2,-like 1): enables, IDA PMID:25637874
- Nipbl (NIPBL cohesin loading factor): enables, IDA PMID:28041881
- Nr3c1 (nuclear receptor subfamily 3, group C, member 1): enables, IDA PMID:32226647
- Nrl (neural retina leucine zipper gene): enables, IDA PMID:15163632
- Nup98 (nucleoporin 98): enables, ISS; ISO
- Polr2a (polymerase (RNA) II (DNA directed) polypeptide A): enables, ISS; ISO
- Pou4f2 (POU domain, class 4, transcription factor 2): enables, IDA PMID:24643061; IDA PMID:17145718
- Pparg (peroxisome proliferator activated receptor gamma): enables, IDA PMID:29519872
- Prdm1 (PR domain containing 1, with ZNF domain): enables, IDA PMID:27102484; IEA
- Prdm15 (PR domain containing 15): enables, IDA PMID:28740264
- Rbl1 (RB transcriptional corepressor like 1): enables, IDA PMID:28920576; IEA; ISO PMID:25100735
- Rbl2 (RB transcriptional corepressor like 2): enables, IDA PMID:28920576; IEA; ISO PMID:25100735
- Setdb1 (SET domain, bifurcated 1): enables, IDA PMID:20164836; ISS; IEA; ISO
- Sirt1 (sirtuin 1): enables, IDA PMID:22514318
- Smad3 (SMAD family member 3): enables, IDA (part of cellular response to virus; occurs in macrophage; has input Il23a) PMID:18802055
- Stat5a (signal transducer and activator of transcription 5A): enables, IDA (has input Abcg2) PMID:25117410; IMP (has input Abcg2) PMID:25117410
- Suz12 (SUZ12 polycomb repressive complex 2 subunit): contributes to, IDA (part of negative regulation of transcription by RNA polymerase II) PMID:26658965 | enables, IDA PMID:22770845
- Taf1 (TATA-box binding protein associated factor 1): enables, IDA (occurs in liver) PMID:22323595
- Taf10 (TATA-box binding protein associated factor 10): enables, IDA (occurs in liver) PMID:22323595; IBA
- Taf5 (TATA-box binding protein associated factor 5): enables, IDA (occurs in liver; occurs in nucleus) PMID:22323595
- Trim33 (tripartite motif-containing 33): enables, IDA (occurs in testis) PMID:26624618
- Trp53 (transformation related protein 53): enables, ISS; IBA; IEA; ISO
- Trp63 (transformation related protein 63): enables, IDA (has input Zfp750) PMID:37115925; IBA
- Wdr13 (WD repeat domain 13): enables, IDA PMID:22715406; IBA
- Yy1 (YY1 transcription factor): contributes to, IDA (part of negative regulation of transcription by RNA polymerase II) PMID:26658965
- Zfp609 (zinc finger protein 609): enables, IDA PMID:28041881
- Zfp683 (zinc finger protein 683): enables, IDA PMID:27102484; IEA
- Zfp750 (zinc finger protein 750): enables, ISS; IBA; IEA; ISO; 1 more
- Zic3 (zinc finger protein of the cerebellum 3): enables, IMP PMID:17468179

Genes annotated directly: enables, ISO; IEA (4):
Fos Foxo4 Pdx1 Sox10

Genes annotated directly: enables, ISO (14):
Ahr Ep300 Esr1 Esr2 Hdac2 Hdac4 Hsf1 Ppargc1a Rest Runx1 Stat1 Tcf7l2 Usp3 Zc3h4

Genes annotated directly: enables, ISS; IEA; ISO (4):
Trim28, Gtf2f1, Klf4, Dnmt1

Genes annotated directly: enables, IBA (7):
Morf4l1, Morf4l2, Msl3, Msl3l2, Pcgf1, Pcgf2, Trp73

GO term: promoter-specific chromatin binding
Binding to a section of chromatin that is associated with gene promoter sequences of DNA.
Identifier: GO:1990841
Parent terms: is a chromatin binding
